Organism: Homo sapiens
Source: BloodGen3 blood transcription modules
Method: co-expression across 16 blood transcriptome conditions

Genes (44):
BRD7, LOC219854, BRI3BP, RBM42, ZDHHC6, USP42, FSAF1, GPN2, CBFB, GTF3C2, NIPSNAP2, PLOD3, FRYL, PRPF4, YTHDF2, KLHL24, MIS18BP1, CEP20, ITGB1BP1, AGL, RBM17, SMARCC2, MRPS15, PITPNC1, SNRNP27,
DSTN, UQCRH, TMUB1, PTRH2, ING3, RNGTT, IMMT, HAT1, ITGAE, SS18, ERLEC1, SRP19, DMAC2, EIF2B2, NCK1, CRELD2, DENND6A, TNFSF12, SIRT1

Module: M14.2 Protein synthesis
Module aggregate: A2
